Organism: Homo sapiens
Source: Harmonizome dataset HuBMAP ASCT+B Annotations
Set type: cell type
Association: gene-cell type associations from curated genetic association studies
Measurement: association by various assays and literature curation

Genes (21):
- ODC1 (ornithine decarboxylase 1)
- ANXA2 (annexin A2)
- TNF (tumor necrosis factor)
- IL2 (interleukin 2)
- PYCR1 (pyrroline-5-carboxylate reductase 1)
- WARS1 (tryptophanyl-tRNA synthetase 1)
- MAL (mal, T cell differentiation protein (MAL blood group))
- IFI6 (interferon alpha inducible protein 6)
- NME1 (NME/NM23 nucleoside diphosphate kinase 1)
- CRIP1 (cysteine rich protein 1)
- IL4R (interleukin 4 receptor)
- SOCS1 (suppressor of cytokine signaling 1)
- STAT1 (signal transducer and activator of transcription 1)
- CD8A (CD8 subunit alpha)
- LGALS3 (galectin 3)
- CD4 (CD4 molecule)
- CCR7 (C-C motif chemokine receptor 7)
- PSAT1 (phosphoserine aminotransferase 1)
- NCOR2 (nuclear receptor corepressor 2)
- PDZD8 (PDZ domain containing 8)
- CD3D (CD3 delta subunit of T-cell receptor complex)

Set: Bone marrow_CT2_CD4 T cell memory
Link: http://purl.obolibrary.org/obo/CL_0000897
